ZNF354A (zinc finger protein 354A)
Homo sapiens, ChEA3 tissue library, breast

Content: genes co-expressed with the factor in samples of this tissue

Co-expressed genes (300):
GNPNAT1, NRAS, ZNF146, ZFP62, LYSET, GPHRB, ZSCAN32, THOC7, ZBTB2, EIF3E, POGK, PUS7, PAPOLA, RPE, TBK1, RP11-423H2.1, NHP2, BCAS2, RPL30, TATDN1, HMGN1, TDG, TIMCC, DCAF13, HSPA9,
MAPK6, PRMT6, GOLGA5, NBN, ZNF138, SIKE1, PPP2R2C, DNAAF2, DCLRE1B, METTL18, CHCHD4, AZIN1, MTERF3, INTS8, HNRNPAB, POLR3C, TAF11, DARS2, TMEM183A, GSKIP, RNF139, USP10, VBP1, TADA1, COP1,
ATF1, UBL3, DBF4, UBA2, ENOPH1, BOD1, NUP58, SOCS4, ZNF572, ZNF239, COG3, ZNF75D, PPAT, XPOT, CEP15, PIP5K1A, OTUD6B, DHX9, VCPKMT, ZNF443, SRSF1, ZFP1, PSPC1, ESD, RAB39B,
ZUP1, PRELID3B, HENMT1, MOAP1, ZNF627, ZDHHC20, CCNJ, RINT1, STX6, TOPBP1, PSMD6, EMC2, MSL3B, TRIM37, RPS6KB1, ZNF287, IL17D, RAD54B, HARS2, XPO1, ORC5, TOP2B, GEMIN5, CBLL1, ATP6V1C1,
SETD3, ZNF410, ZBED8, MAIP1, LEO1, MRPL19, YES1, AFG3L2, INTS14, BTF3L4P2, HIPK1, RRN3, SF3B6, AIFM1, UTP14A, RNGTT, CNOT8, ANKRD18EP, ASB7, UBE2E1, TXLNG, TUBD1, CNOT11, RIDA, YWHAZ,
HMGN2, CNBP, RNF6, SLC25A43, TYW2, MIER3, ZNF77, HEATR6, FAF2, NOP16, CSDE1, ZDHHC23, CAND1, AP4E1, MTFR1, R3HCC1L, KANSL2, TAF7, ZBTB33, HSPD1, PRDM4, ARPP19, METAP1, XPO4, ZNF217,
CHCHD3, ACBD6, HNRNPA1P16, PDCL3, STARD7, SNRPE, SLC35A1, PLEKHF2, SYNCRIP, LAPTM4B, SMIM15, MBLAC2, PPM1D, TMEM184C, COIL, SUPT20H, TBC1D30, PPM1E, ALKBH1, ETF1, ZNF845, DNAJC2, RAB5A, AMZ2, UBP1,
ZNF184, CMTR2, USP32, NSMCE2, COA4, ZNF510, APPBP2, PDIK1L, LRRC58, ANKIB1, RMP64, HNRNPC, CHD1L, BAG5, NPM1, PRPF39, PIGC, HMMR, JPT2, GTF3A, SUMO1, EEF1B2, MSH2, RBAK, PFDN4,
RAD51C, MRPL9, PDCD2, ZSCAN21, RAVER2, HLTF, FREM2, PABIR2, AHSA1, TMLHE, CCNT1, SLC25A14, GON7, E2F6, OSGIN2, GLRX2, MYL12B, KARS1, SPOPL, MAP3K7, ERH, SIRT1, TIMM9, NUDCD1, RBM27,
ATP5PB, SRSF7, VTA1, CCT3, CDC23, LRPPRC, CPSF3, NSD1, BRIP1, ANKRD46, ASNSD1, NIF3L1, GLUD2, FUBP1, NOL10, TUBA5P, SFXN1, THUMPD3, HOXC13, GCSHP5, FAM120AOS, EIF5, POLR1B, ALKBH2, TLK2,
SQLE, SKA2, EPCAM, LTV1, ZNF280C, DHX15, VDAC1, TWF1, KLHL12, SCAF8, GZF1, ZNF14, SLC25A32, PPP1R15B, BRMS1L, ANKRD27, ZNF625-ZNF20, SLC25A15, APH1A, SLC25A5, ATP5F1C, ZBTB6, DPM1, PSMD12, BEND3P1,
MMADHC, RP11-659G9.1, NCBP1, SNX2, DPY30, NCOA3, ZNF823, SSB, SNX5, SP3, SUPT16H, GMPS, PPP4R2, RFC3, MATR3, LMNB1, STYX, SMN2, CENPH, FAM91A1, RPRD1A, ENOX2, SMG8, PKIB, TRPM7
